Signature: Viral_Baba06_21genes
Species: Homo sapiens
Database: GeneSigDB
Description: TABLE II-B. Representative list of up-regulated genes in biliary epithelial cells of chronic hepatitis C  in comparison with levels in normal subjects
Tissue: Viral
Study organism: Human
Platform: IntelliGene Human Cancer CHIP
Source paper: PMID 16938647, Table2b1

Genes (18):
- AMPD3 (adenosine monophosphate deaminase 3)
- BRCC3 (BRCA1/BRCA2-containing complex subunit 3)
- CD8A (CD8 subunit alpha)
- CEACAM1 (CEA cell adhesion molecule 1)
- CXCL9 (C-X-C motif chemokine ligand 9)
- ENPP2 (ectonucleotide pyrophosphatase/phosphodiesterase 2)
- FYB1 (FYN binding protein 1)
- IFI44L (interferon induced protein 44 like)
- IL2RG (interleukin 2 receptor subunit gamma)
- IRF9 (interferon regulatory factor 9)
- PTGS1 (prostaglandin-endoperoxide synthase 1)
- RAC2 (Rac family small GTPase 2)
- SNRPN (small nuclear ribonucleoprotein polypeptide N)
- TNFSF10 (TNF superfamily member 10)
- TRA2A (transformer 2 alpha homolog)
- UBD (ubiquitin like modifier D)
- WNK1 (WNK lysine deficient protein kinase 1)
- ZFHX3 (zinc finger homeobox 3)
